Organism: Xenopus laevis
Source: Xenbase phenotype annotations

Genes whose perturbation gives this phenotype (2):
- adprhl1.L (ADP-ribosylhydrolase like 1 L homeolog): CRISPR PMID:32726316
- adprhl1.S (ADP-ribosylhydrolase like 1 S homeolog): CRISPR PMID:32726316

Phenotype: abnormal myocardium morphology
Any unspecified morphological anomaly of the myocardium, such as, for example, abnormal shape or colour.
Identifier: XPO:0102190
Synonyms: abnormal morphology of myocardium
